# ZNF786 (zinc finger protein 786)

Organism: Homo sapiens
Source: ChEA3 tissue library, pancreas
Content: genes co-expressed with the factor in samples of this tissue

Co-expressed genes (300):
ZC3H4, NFATC2IP, ZNF696, KRI1, CEP250, TRMT2A, MAD1L1, PMS2P3, MORC2, SPRN, NAGPA, CASP8, ZC3H18, DDX11, TCF3, TOP1MT, CALML6, MUTYH, TIMM44, DGKD, TMCO6, SLC26A6, SAMD1, PPAN, ADAMTSL5,
TRIM11, PRR5, OPLAH, DHX34, TUBA3D, NVL, UNKL, DEF6, TNRC18, TRPV1, FBF1, ZMYND8, PLCB3, ZNF296, NLRP6, ZNF646, RP11-22B23.1, PFAS, MLKL, NAT9, MUS81, SDHAP1, RTL10, NECAB3, CCHCR1,
WDR81, CEP131, ZNF707, FBXL19, MYBBP1A, SIRT7, EHMT2, NOP2, NADK, RP1-283E3.4, TRIM65, GMIP, TONSL, POLE, ESS2, FBXL6, DCAF15, ZNF517, ZNF653, CTD-2302E22.5, PIF1, RP11-552F3.12, DNMT1, STX10, C22orf15,
TRMT1, UPK3BP1, BANP, MYO9B, STK25, GRK6, ARMC7, NCLN, NSUN5, C1orf226, PUS1, PARP3, SIPA1, CLUH, C22orf46P, AFG3L1P, CEP78, KLHL17, PPM1F, DBF4B, BRAT1, MAP2K2, DDX51, QTGAL, INPPL1,
TCOF1, GSTK1, CHAF1A, KRT8P12, OR6L2P, ADCY7, CDC37, PRPF3, ANKMY1, DDX12P, MTA1, DGAT1, TOP3B, GNL3L, COX19, RPL31P58, UCKL1, KLHDC4, RFXANK, AC004980.7, THOC5, NEURL4, SAMD10, DTX2P1, RNF215,
IKBKG, NPRL3, TGS1, SERHL2, ACTMAP, LGR6, STAG3L1, NDOR1, RP11-313P13.4, RPUSD1, RRN3P3, CACTIN, ZNF335, ALDH16A1, RNF207, SLC26A1, ADCK5, ABCC10, ATP6V0CP1, CEP128, NOS1AP, CTB-50L17.10, RBM38, RABEP2, DECR2,
PRKX, GATD1, CCDC102A, TRABD, CSNK1G2, TRIOBP, CTB-75G16.1, TYSND1, ZNF235, RBM10, PLD2, SLC29A2, RP11-345P4.6, MYO18A, ZNF526, LRRC14, RGS19, BCAN, ZNF282, NDE1, SLC19A1, PHRF1, RFX1, TCHP, RIN3,
PCSK4, E4F1, ARHGEF2, MSANTD2, WDR27, MIIP, TMPRSS9, ZDHHC8, REXO1, NPEPL1, LRRC45, EPHB4, ZNF276, LIMK1, E2F2, HEXIM2, CPSF1, SAPCD1, ZNF341, CAMKK2, ZNF74, CAPN15, SLC5A6, KHDC4, MYB,
DHX37, CCDC142, ATAD3A, MAEA, AXIN1, SUGP1, DDX56, ADGRE5, IQGAP3, EZH2, POLD1, TRAF2, ATP13A1, FANCA, PBX4, CLCN7, CLCN2, EDC4, CDAN1, UPF2, SLC4A2, TRERF1, STAG3L3, ATAD5, IL27RA,
RP4-583P15.15, FAAP100, CYBC1, ANKRD13B, ZNF500, JRK, GLI4, KRT18P5, ARHGAP39, ZDHHC11, STK11IP, SPOUT1, GTPBP3, CSK, BRIP1, NOM1, RCCD1, PABPC1L, ZFTRAF1, MAVS, RP11-359B20.1, FDPSP7, PANK2, YDJC, HOMER3,
POLR2J4, SH3BP1, QPCTL, CAPRIN2, INTS1, SPDYE8, ABHD14A-ACY1, MIER2, CEP164, USP21, NRBP2, DPP9, ATAD3B, ST3GAL2, SLC35E2A, TLR6, MED22, SDHAP2, LRFN4, WDR24, NOL9, APOBEC3D, PDCD11, ADAT3, BRD9,
EVPL, FCHO1, FAM86C1P, PPIL2, RTEL1, PDPK2P, TOP3A, CTC-281F24.5, WRAP73, ABHD16B, EGLN2, AARS2, RBL1, PMPCA, AMDHD2, BCL11B, SPATA20, INO80E, CARD8, RIN1, BOP1, TTC31, OSBPL3, CPNE7, GRTP1
